Organism: Homo sapiens
Source: Harmonizome

APC, CD4, FOXP3 (PMC2919275__F3; PD-1 Pathway in Tolerance and Autoimmunity (Pathway Figure Optical Character Recognition, ))
SMAD2, SMAD3, SMAD4 (PMC2661541__F1; Transforming growth factor-beta (TGFB) signaling pathway (Pathway Figure Optical Character Recognition, ))
CD28, LRP5, LRP6, STAT3 (PMC2818223__F2; GSK3 regulation of STATs, Smads, Beta-catenin, and NFAT (Pathway Figure Optical Character Recognition, ))
BMP1, BMP2, BMP4, BMP7 (PMC2742089__F3; A biochemical pathway of secreted proteins that regulate D-V patterning in Xenopus (Pathway Figure Optical Character Recognition, ))
ACE, SSB, STAT3 (PMC2810291__F6; Endonuclein functions (Pathway Figure Optical Character Recognition, ))
AKT1, PDK1, SGK1 (PMC1847401__F4; Genes of the insulin/IGF-2 signaling pathway are required for induced stress resistance and induced life extension (Pathway Figure Optical Character Recognition, ))
CD4, CSK, LCK (PMC2195911__F10; A molecular mechanism whereby cAMP inhibits T cell function (Pathway Figure Optical Character Recognition, ))
ELF2, MTOR, MYOD1 (PMC2742684__F1; Key signaling pathways between amino acids, inflammatory cytokines, and tumor-specific factors gr1Amino acids stimulate muscle protein synthesis through the mTOR pathway (Pathway Figure Optical Character Recognition, ))
BAD, FYN, GRB2, ILK, PTEN (PMC1850774__F5; Convergence of signaling pathways (Pathway Figure Optical Character Recognition, ))
CCN2, EGFR, PPM1A, SRC (PMC2666018__F12; Differential Requirement for MEK/ERK and SMAD Signaling in PAI-1 and CTGF Expression in Response to Microtubule Disruption (Pathway Figure Optical Character Recognition, ))
EGFR, LRP5, RET, SELL (PMC3132641__F3; Proposed mechanisms mediating the effect of the (pro)renin receptor (PRR) in metanephric kidney development (Pathway Figure Optical Character Recognition, ))
MYD88, TBK1, TIRAP, TOLLIP, TRAF6 (PMC3101043__F2; Endogenous and exogenous regulators of TLR activation (Pathway Figure Optical Character Recognition, ))
CIC, GLUD1, PC (PMC2878081__F7; Schematic overview of the pyruvate/isocitrate cycle and OGC, important components of the pathway regulating glucose- and glutamine-stimulated insulin secretion (Pathway Figure Optical Character Recognition, ))
ADO, MTHFR, SHMT1 (PMC2781509__F1; Folate-mediated one-carbon metabolism (Pathway Figure Optical Character Recognition, ))
CS, GAB2, GRB2, NF1 (PMC1820751__F3; Ras signaling pathway relays growth signals from activated growth factor receptors to the nucleus (Pathway Figure Optical Character Recognition, ))
FRS2, SRC, TRAF6 (PMC100005__F11; Formation of TrkA-src-aPKC complexes (Pathway Figure Optical Character Recognition, ))
BDH1, BDH2, HMGCL, OXCT1 (PMC3107984__F3; Genetic analysis of biological pathway data through genomic randomization (Pathway Figure Optical Character Recognition, ))
CDK2, CDK7, E2F1, MALL, ORC2, PCNA (PMC3011892__F5; Molecular characterization of Treponema denticola infection-induced bone and soft tissue transcriptional profiles. (Pathway Figure Optical Character Recognition, ))
FADD, TRAF2, TRAF6 (PMC3128083__F9; RIG-I Mediates Innate Immune Response in Mouse Neurons Following Japanese Encephalitis Virus Infection (Pathway Figure Optical Character Recognition, ))
BRAF, BRCA1, BRCA2, EGFR, KRAS, PTEN (PMC2778287__F6; Schematic representation of a dualistic model depicting the development of ovarian cancer (Pathway Figure Optical Character Recognition, ))
CD4, CXCL10, CXCL9, ICAM1, IFNG (PMC3203691__F3; CXCL10/IP-10 in Infectious Diseases Pathogenesis and Potential Therapeutic Implications (Pathway Figure Optical Character Recognition, ))
PTEN, RHEB, TSC1 (PMC3225910__F1; Signaling network connecting Rheb and AMPK (Pathway Figure Optical Character Recognition, ))
PTEN, RHEB, TSC2 (PMC2746202__F1; Pathway from PI3K to TOR (Pathway Figure Optical Character Recognition, ))
PC, PEMT, PSD, TG (PMC3089575__F8; Proposed interconnection between PE synthesis and conversion (PL interconversion triad) during LD biosynthesis (Pathway Figure Optical Character Recognition, ))
BRAF, EGFR, EGR1, ETS1, SP1 (PMC2978917__F7; Signaling pathway and transcription factors involved in HPR1 gene expression in cancer (Pathway Figure Optical Character Recognition, ))
IRF3, IRF9, JAK1, STAT1, STAT2, TRAF3 (PMC3172156__F2; RLR signaling pathway showing RIG-I bound to ligand RNA and signaling downstream to IRF-3 and NF-kB to induce IFNA/B production from a virus-infected cell (Pathway Figure Optical Character Recognition, ))
DHDDS, DOLK, KLHL27, SRD5A3 (PMC3137772__F2; De novo biosynthesis of dolichol phosphate in human (Pathway Figure Optical Character Recognition, ))
AHR, ARNT, EGFR, SP1 (PMC3175556__F7; Schematic diagrams of the signal transduction in TCDD-induced MUC5AC gene expression and the conventional AhR pathway in the activation of CYP1A1 expression (Pathway Figure Optical Character Recognition, ))
FGF2, FGFR1, RUNX2 (PMC2918404__F8; Osteogenic Transcription Factor Runx2 Regulates Components of the Fibroblast Growth Factor/Proteoglycan Signaling Axis in Osteoblasts (Pathway Figure Optical Character Recognition, ))
ARG1, ASL, CPS1, OTC, SIRT4 (PMC2806029__F2; Ammonia detoxification pathway and mitochondrial sirtuins (Pathway Figure Optical Character Recognition, ))

Collection: PFOCR Pathway Figure Associations 2023
